microRNA set: hydroperoxy icosatetraenoate dehydratase activity (GO:0106256)
Species: Homo sapiens
Database: miEAA, GO Annotations indirect mature

microRNAs (2):
hsa-miR-335-5p, hsa-miR-34b-3p
